Organism: Mus musculus
Source: Alliance of Genome Resources disease annotations
Evidence codes: IEA electronic annotation

Associated genes (1):
- Mrm2 (mitochondrial rRNA methyltransferase 2): implicated via orthology, IEA based on MRM2 (Hsa), Mrm2 (Dme)

Disease: mitochondrial DNA depletion syndrome 17
A mitochondrial DNA depletion syndrome characterized by childhood onset of encephalopathy, stroke-like episodes, lactic acidosis, hypocitrullinemia, and multiple mitochondrial oxidative phosphorylation deficiencies that has material basis in homozygous mutation in the MRM2 gene on chromosome 7p22.3. Phenotype is similar to MELAS syndrome.
Identifier: DOID:0070448
Synonyms: MRM2-related condition; MTDPS17
Parent terms: is a autosomal recessive disease; is a mitochondrial DNA depletion syndrome
